Organism: Sus scrofa
Source: Gene Ontology annotations
Aspect: biological process
Evidence codes: IBA biological aspect of ancestor; IEA electronic annotation

Genes annotated directly (4):
- NANOG (Nanog homeobox): involved in, IEA
- EVI2B (ecotropic viral integration site 2B): involved in, IBA
- SFRP2 (secreted frizzled related protein 2): involved in, IEA
- MLLT3 (MLLT3 super elongation complex subunit): involved in, IEA

Further genes annotated to more specific terms (1):
LBH

GO term: regulation of stem cell division
Any process that modulates the frequency, rate or extent of stem cell division.
Identifier: GO:2000035
Synonyms: regulation of stem cell renewal
Parent terms: is a regulation of cell division
Regulates: regulates stem cell division
Child terms with annotated genes: regulation of somatic stem cell division (1)
